GO term: RNA splicing, via transesterification reactions
Species: Xenopus laevis
Database: Gene Ontology annotations
Description: Splicing of RNA via a series of two transesterification reactions.
Identifier: GO:0000375
Parent terms: is a RNA splicing
Child terms with annotated genes: RNA splicing, via transesterification reactions with bulged adenosine as nucleophile (143)
Aspect: biological process
Evidence codes: IEA electronic annotation; ISS sequence or structural similarity

Genes annotated directly (4):
- dbr1.L (debranching RNA lariats 1 L homeolog): acts upstream of or within, ISS
- dbr1.S (debranching RNA lariats 1 S homeolog): acts upstream of or within, ISS
- snrnp40.L (small nuclear ribonucleoprotein, U5 40kDa subunit L homeolog): acts upstream of or within, IEA
- snrnp40.S (small nuclear ribonucleoprotein, U5 40kDa subunit S homeolog): acts upstream of or within, IEA

Further genes annotated to more specific terms (143):
- zrsr2.L (zinc finger (CCCH type), RNA binding motif and serine/arginine rich 2 L homeolog)
- cwc15.L (CWC15 spliceosome-associated protein L homeolog)
- prpf40a.S (pre-mRNA processing factor 40 homolog A S homeolog)
- yju2.L (YJU2 splicing factor homolog L homeolog)
- prpf31.S (pre-mRNA processing factor 31 S homeolog)
- sf1.S (splicing factor 1 S homeolog)
- sf3b4.S (splicing factor 3b subunit 4 S homeolog)
- gcfc2.S (GC-rich sequence DNA-binding factor 2 S homeolog)
- zmat2.S (zinc finger matrin-type 2 S homeolog)
- prpf40b.S (pre-mRNA processing factor 40 homolog B S homeolog)
- snrpd1.S (small nuclear ribonucleoprotein D1 polypeptide S homeolog)
- cdc40.S (cell division cycle 40 S homeolog)
- lsm4.L (LSM4 homolog, U6 small nuclear RNA and mRNA degradation associated L homeolog)
- lsm8.L (LSM8 homolog, U6 small nuclear RNA associated L homeolog)
- gemin4.L (gem nuclear organelle associated protein 4 L homeolog)
- sf3a1.L (splicing factor 3a subunit 1 L homeolog)
- gemin8.L (gem nuclear organelle associated protein 8 L homeolog)
- gpkow.S (G-patch domain and KOW motifs S homeolog)
- rbm5.L (RNA binding motif protein 5 L homeolog)
- dhx38.S (DEAH-box helicase 38 S homeolog)
- prpf6.L (pre-mRNA processing factor 6 L homeolog)
- luc7l.S (LUC7-like S homeolog)
- yju2b.L (YJU2 splicing factor homolog B L homeolog)
- ncbp2.L (nuclear cap binding protein subunit 2 L homeolog)
- sf3b6.S (splicing factor 3b subunit 6 S homeolog)
- rbm8a.S (RNA binding motif protein 8A S homeolog)
- sf3a3.S (splicing factor 3a subunit 3 S homeolog)
- sart1.S (SART1, U4/U6.U5 tri-snRNP-associated protein 1 S homeolog)
- snrpc.S (small nuclear ribonucleoprotein polypeptide C S homeolog)
- snrpd3.L (small nuclear ribonucleoprotein D3 polypeptide L homeolog)
- rbm5.S (RNA binding motif protein 5 S homeolog)
- cwc22.S (CWC22 homolog, spliceosome-associated protein S homeolog)
- paxbp1.L (PAX3 and PAX7 binding protein 1 L homeolog)
- snrpa1.L (small nuclear ribonucleoprotein polypeptide A' L homeolog)
- snu13.L (small nuclear ribonucleoprotein 13 L homeolog)
- cwc15.S (CWC15 spliceosome-associated protein S homeolog)
- hnrnpc.L (heterogeneous nuclear ribonucleoprotein C (C1/C2) L homeolog)
- ddx42.L (DEAD-box helicase 42 L homeolog)
- prmt7.L (protein arginine methyltransferase 7 L homeolog)
- sde2.S (SDE2 telomere maintenance homolog (S. pombe) S homeolog)
- txnl4b.S (thioredoxin like 4B S homeolog)
- prpf19.L (pre-mRNA processing factor 19 L homeolog)
- plrg1.L (pleiotropic regulator 1 L homeolog)
- usp39.S (ubiquitin specific peptidase 39 S homeolog)
- ddx23.L (DEAD-box helicase 23 L homeolog)
- rbm22.S (RNA binding motif protein 22 S homeolog)
- prpf40b.L (pre-mRNA processing factor 40 homolog B L homeolog)
- paxbp1.S (PAX3 and PAX7 binding protein 1 S homeolog)
- snrpf.S (small nuclear ribonucleoprotein polypeptide F S homeolog)
- snrpg.L (small nuclear ribonucleoprotein polypeptide G L homeolog)
- zcrb1.L (zinc finger CCHC-type and RNA binding motif containing 1 L homeolog)
- snrpd3.S (small nuclear ribonucleoprotein D3 polypeptide S homeolog)
- snw1.S (SNW domain containing 1 S homeolog)
- sf3a1.S (splicing factor 3a subunit 1 S homeolog)
- khdc4.L (KH domain containing 4, pre-mRNA splicing factor L homeolog)
- luc7l2.S (LUC7-like 2 pre-mRNA splicing factor S homeolog)
- lsm4.S (LSM4 homolog, U6 small nuclear RNA and mRNA degradation associated S homeolog)
- gemin6.S (gem nuclear organelle associated protein 6 S homeolog)
- snu13.S (small nuclear ribonucleoprotein 13 S homeolog)
- snrpd2.L (small nuclear ribonucleoprotein D2 polypeptide L homeolog)
- snrpe.S (small nuclear ribonucleoprotein polypeptide E S homeolog)
- sf3b5.S (splicing factor 3b subunit 5 S homeolog)
- tfip11.L (tuftelin interacting protein 11 L homeolog)
- srsf10.S (serine/arginine-rich splicing factor 10 S homeolog)
- snrpa1.S (small nuclear ribonucleoprotein polypeptide A' S homeolog)
- prpf38a.S (pre-mRNA processing factor 38A S homeolog)
- qki.S (QKI, KH domain containing, RNA binding S homeolog)
- sf3b6.L (splicing factor 3b subunit 6 L homeolog)
- wbp4.L (WW domain binding protein 4 L homeolog)
- gemin8.S (gem nuclear organelle associated protein 8 S homeolog)
- htatsf1.S (HIV-1 Tat specific factor 1 S homeolog)
- rsrc1.L (arginine/serine-rich coiled-coil 1 L homeolog)
- snw1.L (SNW domain containing 1 L homeolog)
- usp39.L (ubiquitin specific peptidase 39 L homeolog)
- snrnp70.L (small nuclear ribonucleoprotein, U1 70kDa subunit L homeolog)
- snrpe.L (small nuclear ribonucleoprotein polypeptide E L homeolog)
- u2af1.L (U2 small nuclear RNA auxiliary factor 1 L homeolog)
- ddx23.S (DEAD-box helicase 23 S homeolog)
- phf5a.S (PHD finger protein 5A S homeolog)
- isy1.L (ISY1 splicing factor homolog L homeolog)
- prp4k.S (pre-mRNA processing factor kinase PRP4K S homeolog)
- qki.L (QKI, KH domain containing, RNA binding L homeolog)
- cdc40.L (cell division cycle 40 L homeolog)
- luc7l3.S (LUC7-like 3 pre-mRNA splicing factor S homeolog)
- rbm17.L (RNA binding motif protein 17 L homeolog)
- gemin6.L (gem nuclear organelle associated protein 6 L homeolog)
- ilf3.L (interleukin enhancer binding factor 3 L homeolog)
- smu1.L (SMU1, DNA replication regulator and spliceosomal factor L homeolog)
- dhx16.S (DEAH-box helicase 16 S homeolog)
- prpf38b.S (pre-mRNA processing factor 38B S homeolog)
- prpf6.S (pre-mRNA processing factor 6 S homeolog)
- lsm3.S (LSM3 homolog, U6 small nuclear RNA and mRNA degradation associated S homeolog)
- prp4k.L (pre-mRNA processing factor kinase PRP4K L homeolog)
- snrpg.S (small nuclear ribonucleoprotein polypeptide G S homeolog)
- lsm2.L (LSM2 homolog, U6 small nuclear RNA and mRNA degradation associated L homeolog)
- slu7.L (SLU7 homolog, splicing factor L homeolog)
- prpf31.L (pre-mRNA processing factor 31 L homeolog)
- rbm8a.L (RNA binding motif protein 8A L homeolog)
- snrnp25.S (small nuclear ribonucleoprotein, U11/U12 25kDa subunit S homeolog)
- lsm8.S (LSM8 homolog, U6 small nuclear RNA associated S homeolog)
- cfap410.S (cilia and flagella associated protein 410 S homeolog)
- casc3.L (CASC3, exon junction complex subunit L homeolog)
- syf2.S (SYF2 pre-mRNA splicing factor S homeolog)
- crnkl1.S (crooked neck pre-mRNA splicing factor 1 S homeolog)
- dhx38.L (DEAH-box helicase 38 L homeolog)
- gemin2.S (gem nuclear organelle associated protein 2 S homeolog)
- strap.L (serine/threonine kinase receptor associated protein L homeolog)
- rsrc1.S (arginine/serine-rich coiled-coil 1 S homeolog)
- zmat2.L (zinc finger matrin-type 2 L homeolog)
- lsm3.L (LSM3 homolog, U6 small nuclear RNA and mRNA degradation associated L homeolog)
- dhx9.L (DEAH-box helicase 9 L homeolog)
- prpf8.S (pre-mRNA processing factor 8 S homeolog)
- wbp4.S (WW domain binding protein 4 S homeolog)
- mettl14.L (methyltransferase 14, N6-adenosine-methyltransferase non-catalytic subunit L homeolog)
- prpf40a.L (pre-mRNA processing factor 40 homolog A L homeolog)
- ilf3.S (interleukin enhancer binding factor 3 S homeolog)
- smu1.S (SMU1, DNA replication regulator and spliceosomal factor S homeolog)
- ddx46.L (DEAD-box helicase 46 L homeolog)
- aqr.L (aquarius intron-binding spliceosomal factor L homeolog)
- clns1a.L (chloride channel, nucleotide-sensitive, 1A L homeolog)
- u2af1.S (U2 small nuclear RNA auxiliary factor 1 S homeolog)
- prpf38b.L (pre-mRNA processing factor 38B L homeolog)
- clns1a.S (chloride channel, nucleotide-sensitive, 1A S homeolog)
- lsm6.L (LSM6 homolog, U6 small nuclear RNA and mRNA degradation associated L homeolog)
- luc7l3.L (LUC7-like 3 pre-mRNA splicing factor L homeolog)
- sf3b4.L (splicing factor 3b subunit 4 L homeolog)
- txnl4a.S (thioredoxin like 4A S homeolog)
- lsm7.S (LSM7 homolog, U6 small nuclear RNA and mRNA degradation associated S homeolog)
- nhp2.S (NHP2 ribonucleoprotein S homeolog)
- luc7l.L (LUC7-like L homeolog)
- ppie.L (peptidylprolyl isomerase E (cyclophilin E) L homeolog)
- sf3b1.L (splicing factor 3b subunit 1 L homeolog)
- nhp2.L (NHP2 ribonucleoprotein L homeolog)
- ddx41.L (DEAD-box helicase 41 L homeolog)
- xab2.L (XPA binding protein 2 L homeolog)
- cdc5l.L (cell division cycle 5 like L homeolog)
- rbmx2.L (RNA binding motif protein X-linked 2 L homeolog)
- prpf3.S (pre-mRNA processing factor 3 S homeolog)
- plrg1.S (pleiotropic regulator 1 S homeolog)
- cdc5l.S (cell division cycle 5 like S homeolog)
- scnm1.L (sodium channel modifier 1 L homeolog)
- sf3b1.S (splicing factor 3b subunit 1 S homeolog)
- snrnp200.S (small nuclear ribonucleoprotein, U5 200kDa subunit S homeolog)
